cyclic-di-GMP binding
Bos taurus, Gene Ontology annotations

Binding to cyclic-di-GMP, cyclic dimeric guanosine monophosphate.

Identifier: GO:0035438
Synonyms: 3',5'-cyclic di-GMP binding; c-di-GMP binding; cyclic dinucleotide di-GMP binding
Parent terms: is a cyclic nucleotide binding; is a guanyl ribonucleotide binding; is a anion binding
Aspect: molecular function
Evidence codes: IBA biological aspect of ancestor; IEA electronic annotation; ISS sequence or structural similarity

Genes annotated directly (1):
- STING1 (stimulator of interferon response cGAMP interactor 1): enables, IEA; ISS; IBA
